Set: SSXRD motif
Species: Homo sapiens
Database: Harmonizome dataset InterPro Predicted Protein Domain Annotations
Link: https://www.ebi.ac.uk/interpro/entry/IPR019041
Set type: protein domain
Association: protein-protein domain associations by sequence similarity to domain signatures
Measurement: association by computational motif search

Genes (8):
PRDM7, PRDM9, SSX1, SSX2, SSX3, SSX4B, SSX5, SSX7
